ANKRD27 (Homo sapiens): relations recorded in curated interaction databases

ANKRD27 interacts with ATG9A (BioGRID) [PMID 34369648]; CAPZA1 (IntAct) [PMID 20923837]; CAPZA2 (IntAct) [PMID 20923837]; CAPZB (IntAct) [PMID 20923837]; CLEC16A (BioGRID) [PMID 36538041]; CUL3 (BioGRID) [PMID 35563538]; DLK1 (IntAct/BioGRID) [PMID 26186194, 28514442]; EEF1AKMT3 (BioGRID) [PMID 33961781]; ESR2 (BioGRID) [PMID 29509190]; FHIP1A (IntAct) [PMID 34882091]; FHIP2B (IntAct) [PMID 34882091]; FKBP15 (IntAct) [PMID 20923837]; GOLGA4 (IntAct) [PMID 22705394]; HIF1AN (IntAct/BioGRID) [PMID 26972000, 28514442, 33961781]; IKZF1 (IntAct/BioGRID) [PMID 28514442]; KIF5A (IntAct) [PMID 22705394]; KIF5C (IntAct) [PMID 22705394]; LAMTOR1 (BioGRID) [PMID 34079125]; MYC (BioGRID) [PMID 29467282]; NCOA1 (BioGRID) [PMID 35271311]; NFKBIA (IntAct/BioGRID) [PMID 26186194, 28514442, 33961781]; NR2C2 (BioGRID) [PMID 30463901]; PLEKHA4 (BioGRID) [PMID 31091453]; RAB21 (BioGRID) [PMID 33961781]; RAB40A (BioGRID) [PMID 25661869].
ANKRD27 interacts with RAB40B (BioGRID) [PMID 25661869]; RAB40C (BioGRID) [PMID 25661869]; RAB4A (BioGRID) [PMID 34079125]; RAB7A (BioGRID) [PMID 34432599]; RAB9A (BioGRID) [PMID 34079125]; RAN (IntAct) [PMID 29748336]; RBBP4 (IntAct/BioGRID) [PMID 27705803]; SMAD1 (BIND/IntAct/BioGRID) [PMID 15231748]; SNX27 (BioGRID) [PMID 34315543]; SRSF1 (BioGRID) [PMID 35271311]; STX7 (DIP) [PMID 23104059]; STX8 (DIP) [PMID 23104059]; TBC1D4 (BioGRID) [PMID 35271311]; TBC1D5 (IntAct) [PMID 20923837]; TGOLN2 (IntAct/BioGRID) [PMID 29568061]; TP53 (BioGRID) [PMID 32807901]; TPCN2 (IntAct/BioGRID) [PMID 28514442, 33961781]; TRIP6 (BioGRID) [PMID 35271311]; VAMP7 (IntAct/BioGRID) [PMID 19745841]; VPS26A (IntAct/BioGRID) [PMID 20923837, 26496610]; VPS26B (IntAct/BioGRID) [PMID 20923837, 26496610]; VPS29 (IntAct/BioGRID) [PMID 20923837, 28514442, 33961781, 35271311]; VPS35 (IntAct/BioGRID) [PMID 20923837, 24152121, 24980502, 35271311, 37172566]; WASH2P (IntAct) [PMID 20923837]; WASH6P (IntAct) [PMID 20923837].
ANKRD27 interacts with WASHC1 (IntAct) [PMID 20923837]; WASHC2A (IntAct) [PMID 20923837]; WASHC2C (IntAct) [PMID 20923837]; WASHC4 (IntAct) [PMID 20923837]; WASHC5 (IntAct) [PMID 20923837]; YWHAE (BioGRID) [PMID 35271311]; YWHAH (IntAct/BioGRID) [PMID 36931259]; YWHAZ (BioGRID) [PMID 35271311]; ZNF669 (IntAct/BioGRID) [PMID 28514442, 33961781].